# IRES-dependent translational initiation of linear mRNA

Organism: Mus musculus
Source: Gene Ontology annotations
Aspect: biological process
Evidence codes: IDA direct assay; IEA electronic annotation; ISO sequence orthology; ISS sequence or structural similarity

The process where translation initiation recruits the 40S ribosomal subunits via an internal ribosome entry segment (IRES) before an AUG codon is encountered in an appropriate sequence context to initiate linear mRNA translation.

Genes annotated directly (2):
- Eif4ebp1 (eukaryotic translation initiation factor 4E binding protein 1): involved in, IDA PMID:24553947
- Rbm4 (RNA binding motif protein 4): involved in, ISS; IEA; ISO

Identifier: GO:0002192
Parent terms: is a cap-independent translational initiation of linear mRNA
